T-2 Toxin
Homo sapiens, Harmonizome dataset CTD Gene-Chemical Interactions

A trichothecene that has formula C24H34O9. (Chemical Entities of Biological Interest Ontology, CHEBI_9381)

Link: http://ctdbase.org/detail.go?type=chem&acc=D013605
Set type: chemical
Association: gene-chemical associations by manual literature curation
Measurement: association by literature curation

Genes (32):
- A2M (alpha-2-macroglobulin)
- ACAN (aggrecan)
- ATM (ATM serine/threonine kinase)
- BAX (BCL2 associated X, apoptosis regulator)
- BCL2 (BCL2 apoptosis regulator)
- CASP3 (caspase 3)
- CASP7 (caspase 7)
- CASP9 (caspase 9)
- CAT (catalase)
- CD44 (CD44 molecule (IN blood group))
- CHEK2 (checkpoint kinase 2)
- CXCL8 (C-X-C motif chemokine ligand 8)
- CYCS (cytochrome c, somatic)
- EPAS1 (endothelial PAS domain protein 1)
- H2AX (H2A.X variant histone)
- HSPA5 (heat shock protein family A (Hsp70) member 5)
- IL1B (interleukin 1 beta)
- IL2 (interleukin 2)
- IL4 (interleukin 4)
- IL5 (interleukin 5)
- MMP1 (matrix metallopeptidase 1)
- MMP13 (matrix metallopeptidase 13)
- MMP2 (matrix metallopeptidase 2)
- MMP9 (matrix metallopeptidase 9)
- MPO (myeloperoxidase)
- NFKBIA (NFKB inhibitor alpha)
- STAT1 (signal transducer and activator of transcription 1)
- STAT3 (signal transducer and activator of transcription 3)
- TIMP1 (TIMP metallopeptidase inhibitor 1)
- TIMP2 (TIMP metallopeptidase inhibitor 2)
- TNF (tumor necrosis factor)
- TP53 (tumor protein p53)
